Organism: Homo sapiens
Source: Enrichr library GTEx Aging Signatures 2021
Set type: genes differentially expressed between older and younger samples
Resource: https://gtexportal.org/

Up-regulated or higher (250):
ADCYAP1 ADH7 AHSP AKAP14 ALAS2 ALOX15 ANKRD20A1 ANKRD20A17P ANKRD62 APCS APOC3 ARHGAP44-AS1 ASAP1-IT2 ATOSBP1 B3GNTL1P1 BMPR1AP1 BRDT C14orf180 C1orf141 C1QTNF7-AS1 C1QTNF8 CACNA2D3-AS1 CASR CCDC190 CCDC33
CCL11 CD70 CDKN2A CFAP100 CFAP45 CFAP74 CFAP97D2 CGA CIMIP6 CNTN4-AS2 COL10A1 COMP CP CRISP2 CRISP3 CSP2 CSPG4P13 CYP24A1 CYP3A7 DEFA3 DEFA4 DEFB1 DEFB124 DEPP1 DGKB
DRD4 DTHD1 DUSP13B DUX4L26 ECRG4 EDA2R EPHA5 EPHA6 EPHA7 EPPIN EQTN ERN2 F2 FAM138B FGB FGF14 FMO6P FRMPD4 FRZB GABRA2 GAGE10 GC GLB1L3 GPAA1P1 GPR15
GREM1 GRM7 GTF2A1L GXYLT1P5 H1-3 H1-5 H2AC12 H2AC13 H2AC16 H2AC19 H2AC4 H2AC7 H2AC8 H2AC9P H2BC10 H2BC14 H2BC17 H2BC18 H2BC26 H2BC5 H2BC6 H2BC7 H2BC9 H3C4 HAND2-AS1
HBA1 HBA2 HBB HBD HBM HBQ1 HES7 HMGB1P39 HMGB3P4 HOTAIRM1 HOXB1 HOXD10 HS6ST3 HSD52 HSPA1B IDO1 IFITM4P IGFBP7-AS1 ITGBL1 KCNA5 KCNK2 KIAA2012 KRT18P22 LEFTY2 LHX9
LINC00222 LINC00313 LINC00670 LINC00968 LINC01108 LINC01198 LINC01474 LINC01748 LINC02054 LINC02207 LINC02539 LOC100130731 LOC100131635 LOC100419679 LOC100422382 LOC100506474 LOC101927964 LOC101929130 LOC101929532 LOC105375166 LOC107986115 LOC359819 LOC574538 LOC643015 LOC644909
LRRC74B LY6H MAP3K19 MAP3K5-AS1 MEG3 MEIS1-AS2 MIR205HG MPPED2 MS4A14 MSMB MTHFD2P1 MTND4P23 MTND5P25 MUC13 MUC16 MUC5AC NALCN NALCN-AS1 NELL1 NLGN4Y NTRK2 OR2H2 OSTN P2RX2 PART1
PAWRP2 PI16 PIK3IP1-DT PNLIP PPIAP39 PRG3 PRKY PROM1 PRPH PRSS42P PTCHD4 PTPRZ1 PURPL PWRN1 RAB6C-AS1 RAMP1 RASD2 RASGRF2-AS1 RBBP8P1 RBM20 RBMS3-AS1 RBMXL2 RERGL RHOG2P RN7SL269P
RN7SL364P RN7SL861P RNU6-343P ROBO2 RPL13AP12 RPL21P65 RPL36AP54 RPL7P18 RPS15AP30 RPS16P4 RPS24P10 RPS2P15 RPS2P23 RPSAP36 RTP5 SEC14L3 SEPTIN7P12 SERPINB13 SERPINB3 SERPINB4 SERPINI2 SHOX2 SLC3A1 SLC4A1 SNAP25-AS1
SNORA16B SNORD14E SNX31 STAT4-AS1 STEAP2-AS1 SUMO4 SUSD5 SYT12 TCN1 TENM1 TEX26 TMEM130 TMEM132E TRPC4 TTR UGT1A1 UNC5B-AS1 UNC5D USH2A VN1R85P VWC2 WDR49 WNT16 ZBBX ZNF676

Down-regulated or lower (250):
CCDC141, REN, RPL3P13, AARD, LINC01932, SCD, DNASE2B, AGR2, TENM2, LOC100130111, RASGRF1, FOXA2, LINC01508, TMEM92, ACOXL, PAK6-AS1, SNCAIP-AS3, PCDHAC2, SLC22A31, HKDC1, FASN, CAPN8, PEBP4, YAP1P1, TMEM163,
MALL, FA2H, SLC34A2, TEDC2, NPM1P25, NCMAP, CCL7, PPP1R1B, CTSH, ROS1, MSLN, XAGE2, LINC01224, LINC00460, LOC105373373, SAPCD2, CCL22, LINGO4, ORM1, FHDC1, GKN2, FAM181A, LINC01671, F11, SCTR-AS1,
CPB2, ANKRD34B, TTC39A-AS1, C2-AS1, CCT8P1, RORB, FFAR1, LOC101928228, FREM2, TRIB3, BHLHA15, DRGX, WFDC12, LRRC52, ARHGEF38-IT1, RASSF10, FOSB, MUC1, DEFB4A, DMBT1, PHGDH, LOC101927377, PRR19, FGFBP1, IRX1,
COL11A1, SCTR, LRP2, SYTL5, MFSD2A, AADAC, RTN4R, NHLRC1, PLA2G3, PSAT1, KRT27, PIGR, ACP3, MAP3K15, PLA2G12B, LINC03040, CD1B, PCDHAC1, C9orf152, CD1C, DACT2, LINC01612, SYT3, NMU, NAT2,
WFDC3, LAMP3, LOC100129540, MBL1P, FUT3, MESP1, GOLT1A, SLC26A9, EHF, C4BPA, SDR16C5, ZNF385B, SFTPB, CHI3L1, CXCL17, ATP6V0A4, TM4SF4, TCAM1P, TRAM1L1, PAK5, SLC6A20, ARSL, HAMP, CCDC87, CKMT1A,
PLPPR1, SLC12A9-AS1, LINC02015, SFTPA1, AGTR2, LINC02471, IRX5, MMP12, CFTR, LRRC31, SNRPF-DT, C16orf89, BMP3, TMEM72, LINC02894, LGI3, HAS3, MND1, HORMAD2-AS1, SGPP2, LOC101927972, HHIP-AS1, P3H2-AS1, VWA2, HHIP,
NR0B2, NAPSA, PVALB, EPGN, LRRC8E, GJB1, PCSK9, FMO5, SFTPA2, CSF2, GGT2P, ARHGEF38, KCTD14, TIFAB, ALOX15B, ESCO2, UFSP1, LOC112267871, LOC645433, CIROZ, SHISA2, LAD1, F11-AS1, TMT1B, KCNS1,
SLPI, DHCR24, SPP1, LOC100130550, LOC101929237, RIMS4, SLC46A2, SFTPD, GGT3P, SMPDL3B, LOC102724560, RNF17, RPL10AP11, ADCY8, AGBL1, CYP2C18, SLC7A10, ORM2, CRTAC1, RN7SKP51, TTC39A, NEFH, KAAG1, SCN1A, PEG10,
S100A14, ACTRT3, ZNF488, ENTPD3, ACOXL-AS1, SLCO4C1, ELF5, ZWINT, PBK, CHIA, RAD17P1, VEPH1, POU2F3, RMST, LMF1-AS1, PRODH, WIF1, SFTPC, TMEM105, C18orf63, SLC22A3, SCN1A-AS1, ZFP42, KLHDC7A, PLA2G4F,
MGC27382, RBBP8NL, ABCA3, ADM2, LOC105371730, WFDC13, NIM1K, WNT7B, BPIFA2, KCNV1, FGL1, ERICH2-DT, UGT2B7, PAK6, IRX6, FAM111B, HTR3A, PGC, KCNK13, SLC9A2, SLC6A14, TMEM213, PCSK2, ADGRF1, SFRP5

Set: GTEx Lung 20-29 vs 60-69
